disaccharide metabolic process
Homo sapiens, miEAA, miRPathDB GO Biological process mature

microRNAs (2):
- hsa-miR-3064-5p
- hsa-miR-6504-5p
